Organism: Macaca mulatta
Source: Gene Ontology annotations
Aspect: biological process
Evidence codes: IEA electronic annotation

Genes annotated directly (3):
- STAR (steroidogenic acute regulatory protein): involved in, IEA
- STARD4 (StAR related lipid transfer domain containing 4): involved in, IEA
- NR1D1 (nuclear receptor subfamily 1 group D member 1): involved in, IEA

GO term: positive regulation of bile acid biosynthetic process
Any process that activates or increases the frequency, rate or extent of the chemical reactions and pathways resulting in the formation of bile acids.
Identifier: GO:0070859
Synonyms: positive regulation of bile acid anabolism; positive regulation of bile acid biosynthesis; positive regulation of bile acid formation; positive regulation of bile acid synthesis; up regulation of bile acid biosynthetic process; up-regulation of bile acid biosynthetic process
Parent terms: is a positive regulation of steroid biosynthetic process; is a positive regulation of small molecule metabolic process; is a regulation of bile acid biosynthetic process
Regulates: positively regulates bile acid biosynthetic process
